Gene list: MLX
Species: Homo sapiens
Database: Harmonizome dataset JASPAR Predicted Human Transcription Factor Targets 2025
Description: MLX, MAX dimerization protein. The product of this gene belongs to the family of basic helix-loop-helix leucine zipper (bHLH-Zip) transcription factors. These factors form heterodimers with Mad proteins and play a role in proliferation, determination and differentiation. This gene product may act to diversify Mad family function by its restricted association with a subset of the Mad family of transcriptional repressors, namely, Mad1 and Mad4. Alternatively spliced transcript variants encoding different isoforms have been identified for this gene. [provided by RefSeq, Jul 2008] (NCBI Entrez Gene Database, 6945)
Link: https://ncbi.nlm.nih.gov/gene/51085
Set type: transcription factor
Association: target gene-transcription factor associations predicted using known transcription factor binding site motifs
Measurement: association by computational motif search

Genes (1152):
H4C15, GET4, SLC39A13-AS1, GTPBP6, KAT5, DHDDS, H2AC11, ILF3, LAMP1, HNRNPH2, NOSTRIN, POLR2J3, CDK5RAP3, RNF10, RBM14-RBM4, ACOD1, SERPINA2, TRIM50, NPIPB11, SLC25A3, NPIPB12, PKN1, LY6E, AKAP17A, CENPS-CORT,
PPP2R3B, DVL2, RRAGB, RNASEK, PIP4P1, WASHC2A, WASHC2C, CADPS, CYGB, ALDH3B2, CLCN7, OR11A1, GPNMB, AP5Z1, SLC25A31, HEXA, NMRK2, SLC23A1, DIP2B, KLC3, QTRT1, MSL3B, FAM174C, CIART, GDNF,
COL26A1, LIMK1, ENTHD1, MPC1L, UBE2Z, FXYD1, DXO, SLC61A1, MAGT1, TSPAN16, ZG16, TMEM191C, HPD, VN1R5, COPS4, MIPEP, XPOT, SLC25A13, FKBP6, CD22, CCDC169-SOHLH2, CXCL10, PROC, ARRDC5, WDR70,
VPS72, CD36, CTSD, LRTM1, CHMP6, ADNP2, TRIM74, SUV39H1, SGK3, H2BC4, H3C7, BAX, PICALM, IGF2R, PPY, PSG8, SYT12, VPS11, BLOC1S1, XKR9, LACTB2, LAMTOR1, TOMT, OXA1L, SPPL3,
GTF2A1, TRMO, MTHFR, GIMAP5, COA7, ZNF814, EIF4G1, VXN, DAG1, AMDHD2, PNPLA8, HSPBAP1, SET, NDUFAF1, PCNX4, ATP7A, PGK1, SPMIP10, OLAH, ATP6V1E1, CARHSP1, MRPL43, TTC24, MYOCOS, NEURL2,
ATIC, OR2H1, NPIPA2, CTSF, COMMD3-BMI1, MCCC2, FMR1, NAPSA, SNRNP35, HNRNPCL4, EPS8L2, EIF5AL1, COLEC11, BEX3, EME1, MRPL41, SH3BP5, IL3RA, PPM1E, KRTAP13-2, DNPH1, M1AP, ZNF534, USP9X, ZAN,
DDX19B, AARS1, BCAS3, FANCG, DOC2A, GNA11, JCAD, RPUSD4, SIRAL1, TAF6L, RPL7L1, MMACHC, FZR1, IFT122, MAT1A, NAT8, CLCF1, OR2C1, LONP1, EGFL7, TJP3, PRAMEF6, STT3A, ZAR1L, PNLDC1,
MAP1LC3C, VAC14, ENO1, OR2J2, CCL18, ATG101, IP6K1, ACP5, CTBP2, SPDYE16, HECA, PORCN, PTRH2, SLC19A1, FRMD4A, HNRNPM, FAM25G, GHITM, HSF2, CAMKK2, LILRA4, MAPRE1, ZZZ3, MISP3, SEC14L3,
ACD, MRPL45, NIP7, SLC30A5, TRIM6-TRIM34, RPP14, HTD2, GPRC6A, HDGFL2, GPHRA, TPSB2, IFITM2, CCDC182, CCDC169, CYTH4, MS4A5, CSP2, ZNF341, RETN, TRAPPC5, FANCD2OS, HUS1, FERMT3, PTDSS2, PIH1D1,
PAPPA2, TBC1D17, ARMCX5-GPRASP2, NXF2B, RGL4, CTDP1, MCTS1, SLC22A24, IL34, HTN1, FBF1, TCEAL8, COL9A1, SRGAP2, SAA2, NLRP7, OR2A2, TESMIN, NHLRC1, CAPN8, NANOS1, TMEM17, DPEP1, ZNF212, EGLN2,
LMTK2, MPHOSPH9, PAGE1, ZCCHC13, FFAR2, PTPRU, AAAS, NUGGC, SERPINB7, MICOS10, SPATA46, GYPE, EMSY, BCL2A1, SPTBN4, GYG2, ANKRD62, ACTL8, P2RY8, ZNF92, LNCOG, SPDYE14, IGFBP2, DISP1, NFKBIZ,
EEF1AKMT4-ECE2, ZNF165, POLA1, EID3, GDAP1, REXO2, XRCC3, ZFYVE21, CERCAM, RNASE7, LGALS3, PLD6, ASPSCR1, CIAO1, TMEM127, NOCT, SLC41A2, GALNT15, ATP9B, THAP8, WDR62, SPINK9, UBE2B, CDKL3, GNS,
TBC1D30, TDG, UQCC6, UBE2Q1, AGTRAP, HPS5, GIGYF1, SIRT1, ZNF789, OSGEP, CUTA, MRAS, MCOLN1, ZNF738, TNRC6A, ADGRE5, ZFYVE26, PIP4K2C, UBE2D4, URGCP, RNF138, RIMOC1, ARFGEF2, FOXRED2, GMNN,
GNB2, GRPEL2, CLDN4, MEI1, PLBD2, GRN, TDRD12, CLCN6, COX7B2, STX3, CD300LF, MED28, DEFB131A, TSNARE1, SPZ1, CAMLG, TCHP, ATG3, TMEM116, PHF20L1, BEX2, RRAGD, DMAC2, CETN1, PSG9,
NSUN7, SULT1A4, RTF1, SPG21, WWP2, ARF6, HOXB4, OR2A7, REG4, PSME3, TANK, ATP5F1D, CSTB, HABP2, LRRC37A3, CHMP4B, ABCA9, SCOC, CYP1A2, SCYGR8, FHIP2B, ZNF551, GREM2, ORAI1, LYG2,
CLEC18A, MORC3, WDR35, GABARAPL1, NRBP1, CLSTN3, ZNF324, MRPL33, CRB3, MRPL49, FAU, HLA-DQA1, SUPV3L1, ATP2B1, PLCG2, CFH, MLST8, HHAT, NPIPB3, NPIPB4, UGT1A1, GAGE12C, GAGE1, GAGE13, GAGE12H,
GAGE12J, GAGE12D, GAGE12E, GAGE12F, GAGE12G, GAGE2E, GAGE2A, USP48, PPP1R3B, GMEB1, FAM32A, NOL8, HINFP, SLMAP, SYPL2, ZNF821, SPDYE6, RNF8, CREBRF, LRRC37A2, BATF2, CLCN1, CLPSL2, APLP2, GPD1,
RPS8, UVRAG, C5AR1, CENPP, UNC45B, PRAMEF26, KXD1, COMMD9, NAALADL2, RMI2, SPINT4, EBLN1, PRMT3, ENTREP1, TOR1B, RRAGC, SYNE2, IST1, MCM7, AZU1, VCL, COX4I2, DHX35, CD70, IL17C,
PNPO, XIAP, WDR5, NACA, HSPE1-MOB4, RAB21, SSX5, MS4A10, MRI1, PRDX3, TKTL2, ZNF24, KIAA0586, CCT6A, PSPH, SLC13A3, RPL3L, KPTN, STMN1, ZBTB37, PP2D1, PNPLA2, GPAA1, DRG2, CARNS1,
ITIH1, PLOD3, PCBP4, DPF2, SPSB1, LAMTOR4, H2BK1, GHDC, DDHD2, DOK3, NR1I3, SPTLC1, SLC25A32, RPH3A, SCYGR1, LYRM2, IL4, CDKN2C, OR1I1, TXLNA, PWWP3A, UFC1, DHRS7B, POLR2J2, POLR2J,
RNF103-CHMP3, SCNN1D, GUF1, FAM151B, TMEM214, PRSS58, FGFRL1, ANAPC7, ZNF57, PCDHA4, ABCC1, NELFCD, KAT6A, PDCD6IP, CLEC4C, WWOX, LNC-LBCS, SNX22, RSPH10B, MRPL37, CATIP, CHAMP1, RERE, COQ6, DDA1,
TRNAU1AP, F7, KAT8, KLKB1, RNF7, KCTD20, PXT1, PRELID3A, ZNF207, SSX1, TMEM167B, NFX1, KRTAP9-3, TRPV1, SLC4A9, UQCRC1, HLA-E, NLRP4, TMEM259, ZNF441, BDNF, SPIRE2, FAM216A, PRAMEF9, CASP10,
NKX2-6, ATP6V0E1, MUC20, SLC8A1, GPR142, ZNF575, CHD9NB, GPR160, SGTA, SLC25A14, SULT1A2, CORT, SGF29, NPM3, OXSM, RFESD, LRRC69, HOXC13, GPHN, OR1L8, MBLAC1, RPAP1, MAP2K1, TIPIN, SLFN14,
PRPF38B, RNF11, SCRG1, RPEL1, CORO7-PAM16, GGA2, SNRPD2, SCYGR7, ZNF714, PHYHIP, OR5AL1, PPP1R3C, MYBBP1A, SHMT1, MTMR9, VBP1, TMEM92, NME4, LSM12, FPGS, GOLGA6C, CTSL, AK4, IQCK, APOBEC1,
CD5L, MBTD1, UTP18, TAF4B, WDR55, SMC3, LARP1, MGAM2, GID8, CLPP, TNFRSF1B, OR10G3, CEACAM20, RCBTB2, DYM, HERC6, NRIP3, HSD17B13, EIF3B, SNX8, SLC4A8, EFHD1, DNAJC25, DNAJC25-GNG10, IZUMO4,
MOB3A, SLC3A1, INAVA, TMEM156, CLUH, CCDC124, BLOC1S3, IPO7, OR10H3, PNMA5, MTDH, RAB39A, CBFA2T2, EEF2K, FAM161B, LIMS1, CASS4, APOBR, RBSN, IL32, SLC1A7, SLC12A5, SLC38A3, PRAMEF11, PRAMEF4,
CD200, OTULIN-DT, NFILZ, SH2D3C, RGPD1, IKBKG, HOOK2, UBA52, AGO3, BRIP1, ZNF713, BTBD2, GGTLC1, KDM6A, SRRM2, DDX43, CNDP1, TULP2, CEP162, SRGAP1, MIGA2, PLEKHB2, IL5, ZNF707, RERG,
LORICRIN, UGT3A2, ZBTB24, LY9, PI16, NFRKB, NBPF8, ZNF317, LHFPL2, FAAP20, AKNA, SIRT2, MARCHF2, PLVAP, ECD, AKR1B10, KRTAP4-9, LOC100996750, PRNP, COX6A2, COLEC10, PLCH2, PRKCA, SCIMP, XAGE1A,
TMC1, ATF7IP2, UHRF1, AGO1, GALP, CEP95, ATG5, ZNF730, SDE2, PDPK1, GNG14, SPATA45, ASPNAT, TESK2, PHF8, CD248, TEDC2, RNFT2, ZC3H15, DUSP21, OR5P3, TRIM2, KLHL9, CPA4, CNEP1R1,
OR8S1, C5AR2, PTEN, TRIB3, RPF2, CSF3, DFFA, DZIP1, UBTFL1, MAPK14, UBOX5, HTN3, RAB43, DHX34, CSNK1E, BTC, SMIM24, SLC45A1, ZNF628, KIF17, CORO1A, NQO2, STK11, DDX18, ART5,
PPARGC1A, RNF186, DAPP1, H2BC12, TNFSF12, GET3, CTAGE8, LRRC31, TMC7, WBP11, ATP8A2, GOLT1A, ANGPTL4, SETDB1, FCRLB, POP7, RRM1, TTLL4, NOP53, SPANXA2, SETD4, WIPF3, RIOX1, OR2M5, PARG,
SMIM19, PKD1L2, TGFB2, NENF, BRCA2, LDLRAD4, SYCE2, OR1R1, BAZ1B, GKN1, FUNDC2, CEP135, CNOT6, SLC30A6, APOC2, MAST2, RUNX1, RAD23A, PTPRS, RD3L, EML4, HSD17B1, SPINT1, TYW1, PLPP6,
BAZ2A, KCNF1, OR4F6, SH2D6, HIGD1C, ZFP69B, PPIH, HTR3C, GEMIN5, ITGA2B, SPPL2B, LSM7, SDR9C7, LAMTOR5, OR8D1, KRTAP5-7, RPTOR, ACTMAP, CRCP, NFAT5, NCLN, EIF5, DPEP3, PLEKHM3, OR2T6,
CDPF1, CHSY1, PARVB, HBE1, OR51B5, HBG2, ISG15, WDR73, FAM110A, FAM236C, WWP1, DPY19L2, TCL1B, NUP50, MPP2, PCMTD2, DHX8, MPZ, GCN1, BHMT, KLHDC2, CSKMT, PGRMC2, DDX49, TRHR,
POLR3A, TRIM58, SMG8, GALNT12, KRTAP19-1, FAM90A1, CCM2, MLH3, ZFP57, AQP12A, CXCR6, S100PBP, GNA13, RNF207, CSRP1, STX11, SMIM47, LTV1, THOC5, GOLGA8B, TMEM109, CDH5, VPS25, SERPINB5, TTR,
OR2L8, TPX2, PQBP1, PAGE2, TAS2R5, ELP3, TEX36, ARPC1B, KIAA1328, MYBPC1, ATG4C, AIPL1, DIS3L2, KCNMB3, PPIP5K2, GIN1, EVL, TRIM63, H2BN1, COASY, BEST4, ADM, TUBB, MEP1B, GNL2,
PRICKLE3, OIT3, PRKDC, MCM4, RNASEH1, THSD4, URAD, PLPPR4, GIT2, CLDN34, HMG20B, MOGAT3, TMPRSS4, TARM1, HOMER2, RAMAC, SBDS, TFDP3, FOLR2, FCHO1, RALB, YY2, DPM1, CNKSR3, ABCA2,
SDHAF4, CTHRC1, MIA3, ADRB3, BTNL8, TPRN, GSDMC, EHD2, CCDC197, PER1, REG3A, AMER2, COQ5, ACAD9, LPP, SIRT4, SECISBP2, IFRD1, SELENOP, RAD54L2, SOAT2, PMM1, DCAF13, GTF3A, SLC9C2,
RNASE12, NDE1, METTL13, ATF7, MCU, SMAD1, TSPAN18, DGAT2, MMP21, NMUR1, ALPK3, ZBTB10, TMEM39B, NUFIP1, GPALPP1, DNAJC5, MPHOSPH8, SLC25A15, BCKDK, ZER1, C1QB, REELD1, ZRANB2, SIGLECL1, CCNI,
PIK3C2A, SHLD2, OPN1MW3, PCDHA2, TNR, PNMA6E, PMPCB, SCN11A, WDR48, ERCC4, IL10RB, NYAP2, CLEC17A, CAND1, FEM1C, TMEM67, DEFB108B, EDRF1, STC2, OARD1, PRR15, SLC39A9, MZB1, SAV1, SLC22A7,
CMSS1, USP44, TBC1D19, PRR5-ARHGAP8, RPS15, PDZD8, TMEM31, H3C13, AMPD1, SOX3, DDO, MAN1B1, ACACB, TYR, KIF20B, IVD, THYN1, APEH, SLC46A1, MIS12, ZNF491, PDE8A, ACKR5, PSMA3, SMIM29,
UMPS, FSHB, HSD11B1, JMJD6, CBLL2, ENDOG, ITGB6, DLGAP5, FARP1, NAT10, KCNH8, GLI3, CHCHD6, SGCA, CYP26C1, OR5B17, ZMAT4, USP17L3, USP17L8, HPS6, SULT4A1, KIRREL3, COLEC12, SCYGR4, KIF25,
TMEM123, DNAJC3, IL17F, SENP5, RNASEH2C, SLC25A21, HDGFL1, TUBA3E, FSIP1, RBMY1D, PEX5L, MYD88, API5, LARP7, UBAP2, PLD3, SNRPA, GAA, PSG2, PSG3, PSG11, TEX12, ARHGAP12, TSR3, GNPTG,
ATP6V1H, ITGA7, SBNO1, DNAJC16, TMEM219, DNAJC8, CBX6, TAF8, CCND3, MTM1, PEPD, TERB1, ITGB1, PRMT1, UBE4B, DNAJB9, THAP5, SGO1, TUG1, MORC2, PSTPIP1, KCNU1, KCNE4, ATAT1, ABCB8,
MARCHF8, GALNS, PNRC2, FMN2, LOX, CHCT1, DUSP12, GMPPB, OLFM2, SNRPC, ZNF507, CUL5, PMVK, RELB, CCAR1, NUP188, SLC35B2, DOLK, GHRHR, TRPM7, VPS33A, AVEN, LHFPL7, TADA1, ZNF626,
RPL19, STYX, SLC35F6, CENPA, SNRNP70, CLCN4, TEX10, TIMM8A, PRR20G, NHS, GIGYF2, E2F6, TMEM42, OSBPL8, CPSF2, ADAR, TMEM108, SSX7, PHF20, ETFBKMT, MAF1, CYP11B1, TMA7, RGS1, MYOZ2,
FNIP1, LIN52
